GO term: positive regulation of release of sequestered calcium ion into cytosol
Species: Sus scrofa
Database: Gene Ontology annotations
Description: Any process that activates or increases the frequency, rate or extent of the release into the cytosolic compartment of calcium ions sequestered in the endoplasmic reticulum or mitochondria.
Identifier: GO:0051281
Synonyms: positive regulation of cytosolic release of sequestered calcium ion (Ca2+); positive regulation of cytosolic release of stored calcium ion (Ca2+); positive regulation of release of stored calcium ion (Ca2+) into cytosol; up regulation of release of sequestered calcium ion into cytosol; up-regulation of release of sequestered calcium ion into cytosol; upregulation of release of sequestered calcium ion into cytosol
Parent terms: is a regulation of release of sequestered calcium ion into cytosol; is a positive regulation of calcium ion transmembrane transport
Regulates: positively regulates release of sequestered calcium ion into cytosol
Aspect: biological process
Evidence codes: IBA biological aspect of ancestor; IEA electronic annotation; ISS sequence or structural similarity

Genes annotated directly (3):
- CAPN3 (calpain 3): involved in, ISS
- F2R (coagulation factor II thrombin receptor): involved in, ISS; IEA
- NPSR1 (neuropeptide S receptor 1): involved in, IBA; IEA

Genes annotated directly: involved in, IEA (13):
APLNR CASQ1 CD19 CEMIP CXCL11 DRD1 F2 F2RL3 GPER1 PLCG1 SNCA SRI TRPC1
